# KDM6B (lysine demethylase 6B)

Organism: Homo sapiens
Source: ChIP-Atlas target genes
Method: ChIP-seq peaks within 1 kb of the transcription start site, averaged over public experiments; at most 1,000 genes are listed

Genes ranked by mean peak score (1000):
SLC35E2A, SLC35E2B, CWC25, POLG, PRKCI, ANKRD13A, MYO9B, HAUS8, ULK4, IQCH, AAGAB, DNMT1, PEX39, UIMC1, MTRNR2L2, PARK7, MTMR14, CNOT6, FAM227A, CBY1, DOHH, LIN54, PRKDC, MCM4, TAF15,
SNAP29, PI4KA, PFDN4, UQCRC2, OGA, POR, CENPE, CDON, EED, TAF7, FAM53C, CDC25C, CSNK2A1, BZW2, ANKMY2, ZNF300, USP15, ZNF219, PHRF1, PRDX2, PNN, FBXO33, FOS, UFSP2, ATG101,
SRI, RPL19, UCHL3, COMMD6, FRAT2, WDR74, NR6A1, DPP9, RHBDD3, EWSR1, TSPOAP1, TARDBP, TMEM260, MBLAC1, PSIP1, PRCP, FUS, CDCA7L, CD164, GNB2, PTDSS1, MTERF3, MGRN1, TBC1D17, AKT1S1,
AKIRIN1, PIK3R3, PKNOX1, TRIAP1, GPR108, RPL22, UTP18, MBTD1, BRAT1, CENPN, CCDC86, CDIPT, UBE2B, CDKL3, PPP5D1P, CALM3, ATG16L2, MOCS3, DPM1, DDIAS, UQCRQ, GDF9, UCHL1, TCP11L2, UROS,
BCCIP, PRRG2, NOSIP, SSNA1, ANAPC2, PIF1, MRPS24, SMC3, FLCN, UBA1, MRPS11, MRPL46, LRPPRC, ASAH1, TP53, WRAP53, SPATA17, GPATCH2, LUC7L2, C21orf91, ANKRD17, STK35, MTRNR2L8, TRMT61B, OXR1,
CIART, FMC1-LUC7L2, SREK1IP1, NOL8, FMC1, CWC27, CENPP, PRMT1, FANCI, WASL, EIF3B, MIA2, ZNF335, RBM42, TBL3, IFT52, PMVK, FRAT1, RBBP6, UFD1, HDAC2, CDC45, MIA3, HDAC1, ALDH4A1,
MLST8, RAB28, SYVN1, UQCRH, LRRC41, PPIB, PIP4K2B, POLDIP3, SMARCAL1, TADA3, ARPC4-TTLL3, ARPC4, GET3, YY1AP1, DAP3, ANKRD12, COPS5, GPAM, ATP8A1, ARAF, RNASEK, POLR2J3, PAXIP1, UBE2A, TXNL1,
SS18, ZDHHC5, SIRT4, PRR19, PAFAH1B3, DPH5, SOD2, OXNAD1, FAM110A, DPH3, ZFAND3, DOK4, PRDM10, KCTD2, ATP5PD, INSIG2, SPTLC1, LSG1, ACOX3, DIAPH1, NDST2, PDXDC1, PTCD2, MRPS27, BCL6,
H1-2, TRMT44, RMND5A, RNF103-CHMP3, STAT6, DBP, FAM149B1, ECD, CFAP77, WASF2, H4C12, PRRT1, PPT2, MAP3K7, NDUFB1, CPSF2, BZW1, DUT, MYL12A, CCT5, ATPSCKMT, SELENOH, PTCD3, POLR1A, PTP4A2,
POMZP3, FAM43A, NOCT, CIAO3, RAD23A, MRM3, GLOD4, SELENOW, FANCD2, H1-4, DNAAF3, HYAL2, MAZ, CNOT10, MTHFSD, ASH1L, SIGMAR1, CUL2, FAM156A, ADPGK, WASF1, CDC40, LEO1, RPN2, MROH8,
GIPC1, TTLL7, RPS6KB2, ATF7-NPFF, ATF7, RAVER1, TACC1, MRPL53, PKIA, AFF1, LANCL2, PRPF40A, MAT2A, ARL6IP6, LYRM1, DCUN1D3, RHBDD1, SETD5, H2BC11, H2AC11, PPM1L, ROBO1, RPL35, ARPC5L, ZC3H10,
WBP1L, FUZ, UTP25, DGAT2, PTOV1, RLF, CHMP3, MTCH1, H4C15, H4C14, BCL9, TCF12, KCNAB2, FBXW7, H4C11, RMND5B, SYN1, ZDHHC2, STX4, FKBP1A, NUP214, CIPC, PSMB6, H4C9, MRPL55,
MAOA, GTF2H3, EIF2B1, PER2, FKTN, INAVA, INTS12, GSTCD, FAF1, FKBP3, PPP1R13L, POLR1G, NKIRAS1, MTF2, H2BC21, H2AC20, TMEM184A, NME6, NECTIN3, NCBP3, STEEP1, BAG2, H2BC18, MAGOHB, SSU72,
CASC3, SSBP2, H3C13, CRLS1, CEP63, ANAPC13, PIP4P2, NFKBIL1, ATP6V1G2, SNX19, PARP2, TMEM167B, NUP153, GBA1, KANSL3, RITA1, DDX54, CELSR3, OVCA2, PINX1, FAM227B, DTWD1, CCDC59, BDP1, KBTBD7,
TRIP11, H3C8, RRM1, ATXN1L, POLR1B, DYNLT2, ERMARD, NUDT9, H3C15, H3C14, FCHSD2, SYCE2, GTF2H2C_2, PHF1, PEX3, MED9, FRA10AC1, DNAJC19, ADAT2, NDUFS7, MRPL34, SAPCD1, TIGD5, SH3BP4, RTKN2,
EEF1D, HEXIM1, PRR7, IPO11, H3C2, H2AC21, GTF2H2C, TUBGCP3, FRG1, CFAP221, KIF15, KIAA1143, RALY, PABIR1, DISP3, NUF2, NCOA5, COMMD2, TIMM17B, SSBP1, PQBP1, PHF7, BAP1, STX16, EIF2D,
SLC45A4, NFE2L2, MADD, GTF2H2, ORMDL3, PLEKHG5, EPRS1, ATF7IP, OAZ3, MRPL9, LAMP1, NOC4L, H1-3, DDX51, TBPL1, H2BC12, H2AC12, GTF3C3, AP2B1, LARP4, ZNF26, PRR3, PPFIA3, GNL1, C19orf73,
SLBP, PYGO2, LOC101928120, DPY19L4, H3C3, RAD18, PASD1, AASDH, MYL12B, CCNA2, C17orf75, MAST4, ATP6V0C, RAD23B, ZNF491, MRPS14, PHLDB1, MAPK1IP1L, DHX40, SNRPD1, C12orf57, SNRPB, NBPF1, C18orf32, ZCCHC4,
NR1D2, ARK2N, UCKL1, H2AC19, H2AC18, FLOT1, SNRPB2, NEK11, ASTE1, HBP1, FSIP1, COLEC12, SLC24A1, INTS14, H4C6, SCAMP3, NDUFB6, HAUS5, ZNHIT1, PLOD3, CBFA2T2, CDK11A, NDST1, AGAP11, NAT10,
ZFP14, TMEM230, PDSS2, RGPD2, RGPD1, ITGB2, RABGGTA, NSFL1C, UBC, LRRC59, ZCCHC3, SMARCD2, PET117, KAT14, EXO5, SNAPC5, PRKRIP1, PFAS, ZNF785, TCF4, COPS8, POLR1F, CHMP2A, SDHAF3, ZNF501,
PGBD4, EMC7, BMS1, SPATC1L, EEF1AKMT2, MRFAP1L1, RNF130, GTPBP10, GRIPAP1, TTI2, POLG2, CENPBD1P, SRRM3, H1-5, SUCO, PCBP2, PAXBP1, NPAS4, TMEM219, CENPW, ELP3, DCAF10, CLTC, ABHD16A, CHLSN,
SEH1L, SUGCT, MPLKIP, DUS2, DDX28, DCP1B, ZBTB45, MRPL2, KLC4, H3C11, ZCCHC7, CSRNP1, STX18, ATP5MJ, TMBIM4, GALK2, COPS2, C2CD5, PWP1, FAM156B, COX18, ZSCAN30, THOC1, SERP1, EIF2A,
STAT1, SRRD, MITD1, HPS4, SLC44A1, ZNF721, ZNF594, YARS1, S100PBP, PIGG, MRFAP1, FASTKD4, MEMO1, LDAH, RMDN3, USF1, ZNF212, PARG, ADAR, MRPL17, FAM20B, ZNF148, SASH1, SMAD7, WDR4,
MTRNR2L9, MRPL3, SYS1, ZNF846, THAP6, HEMK2, MRPS31, MRPL44, KPTN, SRPK1, ERCC6L2, SNRPE, KRABD2, C10orf88, POLI, INO80C, SNX16, CDK16, CYP20A1, ZNF653, SPHK2, RPL18, NOLC1, GOT2, ADPRS,
TSN, SYNRG, GTF2IRD2, ARHGEF1, RGL2, KDM1A, FOSL1, SUMF2, RBM25, LRRC37A3, E4F1, DNAJB12, PGRMC2, CNOT11, CDK5RAP1, SMN2, SMN1, SEPTIN11, DRC8, CHMP1B, MICOS10-NBL1, MICOS10, RAD52, MEIS1, C10orf105,
ZNF75A, TIGD7, TMEM183A, RRP8, ILK, EMC4, ARID1A, UNK, STK17A, LY6K, SLC35E1, ZNF579, TEFM, MRPL4, SLC33A1, NXF1, EXOSC6, LIG4, DR1, ALKBH3, ABHD13, MED4, ZMAT2, VPS37A, POLR1H,
CNOT7, ABT1, SNF8, NOP9, LMAN1, DHRS1, OPA1, ATXN2L, TRIP4, FRMD6, FOXJ3, TOP3B, SLC39A10, PMPCB, MRPS15, INKA2, DMAP1, DDX20, TRAPPC3, PRKAG2, NDUFAF1, AP3S2, ZBTB4, POLR2A, PLEKHG2,
PSMD9, HPD, FBXL17, DLAT, SRRT, RNFT1, ZNG1B, ABCA7, TERT, POLE4, ZSCAN22, ZNF614, MED23, FAM3C, TFPT, CMTR1, SRXN1, RABGAP1L, CRY2, CHD1L, TPBG, TENT2, SCAF8, AP3S1, NDUFA6,
COA6, IFT38, PPIG, NDUFS3, KBTBD4, SLX9, ZNG1E, ZNG1C, CHD8, BLOC1S5, GHITM, TAF5, SLC9B1, MORN2, DHX57, CCAR2, TIGD2, PLEKHM3, ELAC1, PGCKA1, SCFD1, POLR2J, PBK, AOPEP, XRN1,
NOTCH2NLC, H2BC4, H2AC6, DUS4L-BCAP29, DUS4L, COG5, KDM3A, GPR173, EMC8, COX4I1, LRIF1, LCMT2, GBE1, MAPDA, SKIC8, RRN3, KLHL20, TPR, ODR4, CCDC102B, TACO1, RPL5, AGBL3, ZNF425, ZNF398,
WDR11, TTI1, RPRD1B, KDM4C, RPS20, SPRYD7, PPT1, MAPKAPK5, AQR, PIGC, MORF4L1, FAM24B, MIS18BP1, USPL1, SEC13, NAF1, HMGB1, ZBED8L, SPRYD4, PSMG3, PALB2, FOXP1, DCTN5, ZNF518A, THBS1,
SLC35F5, MAP10, H4C3, NFYC, CTNNBL1, CFAP53, TRMT5, SLC38A6, RTTN, DCP1A, BNIP1, TASOR, RPUSD2, RPS12, PPP4R3A, CDK8, ZNG1F, ZNF2, SRPK2, RPS3, NRAS, SPNS1, RIT1, PSMF1, NOL10,
MDM4, ACYP2, SRP19, PTPN13, KCTD5, CSMD2, C18orf21, VPS28, PDIK1L, MIS12, DERL2, ARL8B, ZNF586, TPX2, DVL2, TIMMDC1, HUS1, WDR7, MMUT, MAP7D1, CENPQ, ATAT1, ATAD5, TTC4, RUSC2,
POLR3F, LIMA1, DZANK1, CDC16, WASHC2A, SCRIB, SCAND1, NUP155, ARL14EP, ZNF420, SECISBP2, NDUFC2-KCTD14, NDUFC2, KDM5A, IDH3B, H2BC8, H2AC8, EXOSC9, CCDC77, ZEB1, RUSF1, UBB, TNPO1, PRKAG1, NOTCH2NLA,
NME1-NME2, NME1, TSLIG3B, BCAR3, SLC39A3, SH2B1, RCOR3, PPP2R3B, HSPB2, DNAJB14, CRYAB, COPS7B, TVP23B, STMP1, RPS7, ATP5MC3, ZBTB40, SRSF11, PPIL1, TMEM41A, EID1, TSEN15, TEX2, GNE, ADGRE5,
TOMM6, RPIA, GCN1, TRAM1, FITM2, FBXW9, CALM1, ZNF426, RNF166, RFX3, HEXIM2, CWF19L2, CTU2, ZNF790, RPL22L1, PRMT3, GOLGA1, WASHC2C, ZNF76, CDT1, THUMPD1, TCAIM, PSMD3, NR1H3, LMO7,
IPO4, DPH7, DNAJC10, ACP2, ZNF3, PKN2, LYRM2, TUBGCP6, MTHFD2L, MED20, GTF3C6, FAM133B, COMMD1, CCT4, C1D, BYSL, LPP, KANSL1, EXD1, CHP1, VPS13B, USP30, TREX1, TRAK2, STRADB,
PROSER1, NHLRC3, MCOLN1, XTBD1, RBM45, HSPE1-MOB4, HSPE1, HSPD1, GSTO2, FGD4, UCHL5, THBS4, STOML2, RO60, RNF6, NUP42, MTX3, KIAA1586, KCTD1, VAMP4, UBR4, TAF11, MRPS16, CABIN1, ZNF544,
ZNF302, SETD3, NREP, METTL9, EIF3D, DNAJC28, CHURC1-FNTB, CHURC1, CCNK, BTG1, ZNF410, SMIM12, NOL11, CTDP1, TOB2, R3HCC1, POLR3E, MPHOSPH10, MCEE, FDX2, CHFR, ZNF280D, SECISBP2L, LRRC40, ESCO1,
CPPED1, CHEK1, ZNF133, IST1, GABPB1, DHDDS, CCZ1, RHOF, RBM7, C11orf71, ATR, HBS1L, COL1A2, KTN1, IMPDH2, DHRS4, DCPS, APTX, AGK, NAPEPLD, C7orf25, UQCC4, TRAF6, RWDD1, RBM28
